Organism: Canis lupus familiaris
Source: Gene Ontology annotations
Aspect: biological process
Evidence codes: IBA biological aspect of ancestor; IEA electronic annotation

Genes annotated directly (3):
- RRM1 (ribonucleotide reductase catalytic subunit M1): involved in, IEA; IBA
- RRM2 (ribonucleotide reductase regulatory subunit M2): involved in, IEA; IBA
- RRM2B (ribonucleotide reductase regulatory TP53 inducible subunit M2B): involved in, IEA; IBA

GO term: deoxyribonucleotide biosynthetic process
The chemical reactions and pathways resulting in the formation of a deoxyribonucleotide, a compound consisting of deoxyribonucleoside (a base linked to a deoxyribose sugar) esterified with a phosphate group at either the 3' or 5'-hydroxyl group of the sugar.
Identifier: GO:0009263
Synonyms: deoxyribonucleotide anabolism; deoxyribonucleotide biosynthesis; deoxyribonucleotide formation; deoxyribonucleotide synthesis
Parent terms: is a biosynthetic process; is a deoxyribonucleotide metabolic process
